# MP_RETINA_HYPOPLASIA

Organism: Mus musculus
Source: MSigDB 2026.2.Mm, Mammalian Phenotype Ontology

decrease in the number of normal cells in normal arrangement in the retina, typically resulting in decreased size

Members (6):
Ccnd1, Foxn4, Pou4f2, Rpl24, Six6, Tbc1d32

Exact source: MP:0002984
